Necroptosis drivers, FerrDb: gene and evidence
Organism: Homo sapiens
Each line gives the evidence, then the gene.

GOBP: positive regulation of necroptotic process [RIPK1 promotes Necroptosis; go] -> RIPK1
GOBP: positive regulation of necroptotic process [PARP1 promotes Necroptosis; go] -> PARP1
GOBP: positive regulation of necroptotic process [RIPK3 promotes Necroptosis; go] -> RIPK3
GOBP: positive regulation of necroptotic process [ZBP1 promotes Necroptosis; go] -> ZBP1
GOBP: positive regulation of necroptotic process [AIFM1 promotes Necroptosis; go] -> AIFM1
GOBP: positive regulation of necroptotic process [URS0000476BE1_9606 promotes Necroptosis; go] -> URS0000476BE1_9606
GOBP: positive regulation of necroptotic process [URS0000338542_9606 promotes Necroptosis; go] -> URS0000338542_9606
GOBP: positive regulation of necroptotic process [URS00005743AE_9606 promotes Necroptosis; go] -> URS00005743AE_9606
GOBP: positive regulation of necroptotic process [CASP6 promotes Necroptosis; go] -> CASP6
